Gene set: MP:0002736 abnormal nociception after inflammation
Species: Mus musculus
Database: Enrichr library MGI Mammalian Phenotype 2017
Set type: genes associated with a phenotype

Genes (36):
- Dlg4 (discs large MAGUK scaffold protein 4)
- Homer1 (homer scaffolding protein 1)
- Mrgprd (MAS-related GPR, member D)
- Prkar1b (protein kinase, cAMP dependent regulatory, type I beta)
- Esr1 (estrogen receptor 1 (alpha))
- Scn11a (sodium channel, voltage-gated, type XI, alpha)
- Trpm3 (transient receptor potential cation channel, subfamily M, member 3)
- Grm5 (glutamate receptor, metabotropic 5)
- Ptgs1 (prostaglandin-endoperoxide synthase 1)
- Glra3 (glycine receptor, alpha 3 subunit)
- Kcnip3 (Kv channel interacting protein 3, calsenilin)
- Esr2 (estrogen receptor 2 (beta))
- Ptger1 (prostaglandin E receptor 1 (subtype EP1))
- Aldh2 (aldehyde dehydrogenase 2, mitochondrial)
- Lpar5 (lysophosphatidic acid receptor 5)
- Cacna2d3 (calcium channel, voltage-dependent, alpha2/delta subunit 3)
- Crip2 (cysteine rich protein 2)
- Trpv4 (transient receptor potential cation channel, subfamily V, member 4)
- Mmp24 (matrix metallopeptidase 24)
- Nr2f6 (nuclear receptor subfamily 2, group F, member 6)
- Hmox2 (heme oxygenase 2)
- Ptprz1 (protein tyrosine phosphatase receptor type Z, polypeptide 1)
- Ntrk1 (neurotrophic tyrosine kinase, receptor, type 1)
- Trpm8 (transient receptor potential cation channel, subfamily M, member 8)
- Gria1 (glutamate receptor, ionotropic, AMPA1 (alpha 1))
- Adora3 (adenosine A3 receptor)
- Hoxd1 (homeobox D1)
- Kcnd2 (potassium voltage-gated channel, Shal-related family, member 2)
- Prkcg (protein kinase C, gamma)
- Cckbr (cholecystokinin B receptor)
- Prokr1 (prokineticin receptor 1)
- Gria2 (glutamate receptor, ionotropic, AMPA2 (alpha 2))
- Scn9a (sodium channel, voltage-gated, type IX, alpha)
- Frmpd4 (FERM and PDZ domain containing 4)
- Tacr1 (tachykinin receptor 1)
- Ptgs2 (prostaglandin-endoperoxide synthase 2)
